ZBTB26 (zinc finger and BTB domain containing 26)
Homo sapiens, ChEA3, ARCHS4 co-expression library

Content: the 300 genes whose expression follows the factor's most closely across public RNA-seq samples

Co-expressed genes (300):
MTND3P6, PROX1, HNRNPA1, NKX1-1, ZEB2, UQCRHP2, MZT1P2, ZNF780B, EXOC5, RBM12, CBX5, XPO1, TIA1, FUBP1, ETNK1, SRP9, CAPRIN1, CPSF6, CREBZF, CCNT1, ZNF671, DHX15, RBM12B, NUDT21, TRIM60P10Y,
ELOCP4, NMTRS-TGA3-1, IGHD1-1, IGHD1-14, IGHD1-20, IGHD1-26, IGHD1-7, IGHD1OR15-1A, IGHD1OR15-1B, IGHD2-21, IGHD4-11, IGHD4-17, IGHD4-23, IGHD4-4, IGHD4OR15-4A, IGHD4OR15-4B, IGHD5-12, IGHD5-18, IGHD5-24, IGHD5-5, IGHD5OR15-5A, IGHD5OR15-5B, IGHD6-13, IGHD6-19, IGHD6-25,
IGHD6-6, IGHD7-27, IGHVIII-22-2, TRBD1, TRDD1, TRDD2, TRDD3, KRTAP5-14P, NAP1L1, ELOCP13, PAPOLA, ADAM20P1, IGHD3OR15-3A, IGHD3OR15-3B, MTND3P3, TSPY21P, YWHAEP2, TSPY16P, PTBP3, IGHD2OR15-2A, IGHD2OR15-2B, HSDL1, DHX9, EIF3E, MYH15,
SMARCAD1, G3BP2, MSH6, CD164, PTGES3, ELOCP9, CDY8P, HS2ST1, HNRNPK, MORF4L1, RC3H2, NRAS, MTND3P20, CHEK2P4, EIF3L, TARS1, SNRNP200, LRRC40, ZNF770, NUFIP2, INTS8, TARDBP, TMPO, CKAP5, PIK3CA,
IGKV2D-36, EIF4G2, PHF6, CGGBP1, ELOCP10, ELOCP34, SNRPFP3, DCAF7, TCF12, EIF4B, EPB41L5, RAD21, PTAR1, MAPK6, CCT8, DHX40, BRK1P2, CCNG1, DMTF1, CCNT2, ZC3H11A, SRSF1, PTP4A1, CRIPTOP1, USP9YP24,
PABPC5, PPP1R3E, TSPYL6, RBBP4, DDX17, NREP, MBTD1, CCDC14, HNRNPA3, PUM2, EEF1A1, TNPO1, MYSM1, ZBTB33, SLC25A36, HNRNPC, PANK3, GTF2I, ADNP, SP1, IGHV1-67, CDH2, WSB1, CS, ZNF207,
EEF1G, HDAC2, ZNF24, HNRNPU, U2SURP, SFPQ, CSDE1, IGHVII-67-1, ALG10B, TOPBP1, HNRNPA0, ZBTB34, KLHL9, NONO, SUPT16H, PFN2, MARCHF7, TUBB, STMN1, PAICS, UBE2V1P7, NCAPG2, RANBP6, PDS5A, LARP1P1,
MSH2, CBX3, SUV39H2, MAT2A, HSPA13, PAXBP1, FNBP1L, SMARCE1, GTF3C4, CRKL, ZNF260, SOCS4, LRPPRC, ZRANB2, TET3, SRSF10, BRD8, ELOCP17, CAND1, UBA2, MATR3, FANCI, SPAST, BCLAF1, LBR,
RBMY2UP, NEMP1, NUP153, CNOT1, ZNF664, MARCKS, OGA, HMGCR, SMC4, COX5B, RFX7, PCMTD2, LTBR, ZNF708, KDM3B, USP34, FZD3, RIF1, ELOB, POLR2L, MIB1, DDX3X, GPBP1, ZBED5, PCDHA7,
TMTC4, HNRNPH3, N4BP2, CLTB, HNRNPA2B1, ZC3H12C, NR2C2, REEP1, MYDGF, RO60, TTK, NUDT11, TRIM36, CHML, DDX5, MLLT11, SERF2, ZKSCAN8, PDS5B, ABHD17AP7, STK26, GNG2, MSI2, CCNJ, IARS1,
WRN, ENAH, PNRC2, RAB14, ZNF367, UBXN7, WDHD1, TMEM167A, STT3B, G3BP1, VPS8, NDC1, ZNF263, SPIN4, DNA2, TMEM245, CYP1D1P, NUP160, HIPK1, VEZF1, CIB1, SBNO1, GSE1, VMA21, CSE1L,
NSD2, GUK1, BRI3, UBP1, SEPTIN2, UBR5, LIX1, HMGN1, MVP, ZCCHC3, UQCR11, GADD45GIP1, MIER3, ZNF678, HAUS6, SINHCAF, PTBP2, IREB2, DIS3, ZNF146, S100A11, SELENOM, OSBPL8, PPP4R3B, KDM3A
